MITF 21258399 ChIP-Seq MELANOMA Human (part 1 of 2)
Homo sapiens, Enrichr library ChEA 2022

Study: PMID:21258399
Set type: target genes near binding peaks of a transcription factor in ChIP experiments
Resource: https://maayanlab.cloud/chea3/

Genes (4614):
A4GALT, AAAS, AAK1, AASDH, AATF, ABCA13, ABCA4, ABCB6, ABCB9, ABCC1, ABCC12, ABCC2, ABCC4, ABCC5, ABCD1, ABCF1, ABCF3, ABCG5, ABHD12, ABHD2, ABHD4, ABHD6, ABI1, ABL1, ABL2,
ABLIM1, ABLIM2, ABR, ABTB2, ACACA, ACAD9, ACAN, ACAP2, ACAP3, ACBD6, ACD, ACIN1, ACOT11, ACOT13, ACOT7, ACOX1, ACOX2, ACOX3, ACP5, ACR, ACSBG2, ACSF2, ACSF3, ACSL1, ACSL6,
ACSS1, ACTBL2, ACTL6A, ACTL8, ACTN1, ACTN2, ACTN4, ACTR1B, ACTR3, ACTR5, ADA, ADAM10, ADAM11, ADAM12, ADAM23, ADAM30, ADAMTS14, ADAMTS16, ADAMTS17, ADAMTS3, ADAMTS8, ADAMTSL3, ADAMTSL5, ADAP1, ADAR,
ADARB1, ADARB2, ADAT3, ADCK1, ADCK5, ADCY2, ADCY9, ADD1, ADD3, ADHFE1, ADI1, ADIPOR1, ADK, ADM, ADNP, ADNP2, ADORA2A, ADRA2C, ADRM1, ADSL, AEBP1, AEBP2, AFAP1L1, AFF1, AFF3,
AFF4, AFG3L2, AFTPH, AGA, AGAP1, AGAP5, AGBL4, AGBL5, AGPAT2, AGPAT3, AGPAT4, AGPAT5, AGRN, AGT, AGTPBP1, AGTRAP, AGXT2, AHCY, AHCYL1, AHCYL2, AHI1, AHNAK, AHRR, AIMP2, AK1,
AK2, AK5, AK7, AKAP1, AKAP10, AKAP12, AKAP13, AKAP6, AKAP8, AKAP8L, AKAP9, AKNAD1, AKR1A1, AKT3, ALDH1B1, ALDH2, ALDH7A1, ALDH9A1, ALDOA, ALG1, ALG14, ALG5, ALG6, ALG8, ALG9,
ALK, ALKBH2, ALKBH4, ALLC, ALPK3, ALS2, ALX1, AMACR, AMD1, AMDHD1, AMDHD2, AMHR2, AMOTL1, AMOTL2, AMPD2, AMZ1, AMZ2, ANAPC11, ANAPC13, ANAPC4, ANAPC5, ANGEL1, ANGPT2, ANGPTL6, ANGPTL7,
ANK2, ANK3, ANKH, ANKRD10, ANKRD11, ANKRD12, ANKRD16, ANKRD23, ANKRD26, ANKRD27, ANKRD28, ANKRD33B, ANKRD35, ANKRD37, ANKRD39, ANKRD40, ANKRD42, ANKRD44, ANKRD46, ANKRD50, ANKRD54, ANKRD6, ANKRD9, ANKS1A, ANKS1B,
ANLN, ANO1, ANO6, ANO7, ANO8, ANO9, ANP32A, ANP32B, ANTXR1, ANTXRL, ANXA13, ANXA2, ANXA4, ANXA5, ANXA9, AOX1, AP1B1, AP1G1, AP1S1, AP1S2, AP2A2, AP3D1, AP3M2, AP3S1, AP4M1,
APBA1, APBA2, APBB2, APBB3, APC, APC2, APCDD1, APCDD1L, APEX1, APH1B, APIP, APOD, APOL4, APOLD1, APOO, APP, APRT, AQP1, AQP12A, AQP2, AQP7, ARAP1, ARAP2, ARC, ARF4,
ARFGAP1, ARFGAP2, ARFGAP3, ARFGEF2, ARHGAP1, ARHGAP10, ARHGAP12, ARHGAP15, ARHGAP17, ARHGAP18, ARHGAP23, ARHGAP24, ARHGAP25, ARHGAP26, ARHGAP28, ARHGAP4, ARHGAP8, ARHGDIA, ARHGEF10, ARHGEF10L, ARHGEF11, ARHGEF18, ARHGEF19, ARHGEF3, ARHGEF7,
ARHGEF9, ARID1A, ARID1B, ARID3B, ARL2, ARL2BP, ARL4A, ARL5A, ARL6, ARL8B, ARMC3, ARMC5, ARMC6, ARMC8, ARMC9, ARNT2, ARPC1B, ARPC3, ARPC5L, ARRB1, ARRDC2, ARSA, ARSB, ARSG, ARSI,
ART3, ARVCF, ASAH1, ASAP1, ASAP2, ASAP3, ASB11, ASB4, ASB9, ASCC2, ASCL1, ASF1B, ASH1L, ASIP, ASPA, ASPH, ASPNAT, ASPSCR1, ASTE1, ASXL2, ATAD2B, ATAD3A, ATE1, ATF2, ATF4,
ATF7, ATF7IP, ATG10, ATG3, ATG4B, ATG7, ATIC, ATL2, ATM, ATOH8, ATOX1, ATP10A, ATP11A, ATP12A, ATP13A3, ATP13A4, ATP1A1, ATP1A4, ATP1B3, ATP2B4, ATP6AP1, ATP6V0A1, ATP6V0A4, ATP6V0B, ATP6V0C,
ATP6V0D1, ATP6V0E1, ATP6V1B2, ATP6V1C1, ATP6V1D, ATP6V1E1, ATP6V1E2, ATP6V1G1, ATP6V1H, ATP7A, ATP8A2, ATP8B1, ATP8B2, ATP8B4, ATP9A, ATRN, ATRX, ATXN1, ATXN2, ATXN2L, ATXN3, ATXN7, ATXN7L1, AUH, AVEN,
AVL9, AVPI1, AVPR2, AXIN1, AZI2, AZIN1, B3GALT4, B3GALT5, B3GALT6, B3GAT3, B3GNT7, B4GALT3, B4GALT4, B4GALT5, BAALC, BACH1, BACH2, BAG3, BAGE, BAHCC1, BAIAP2, BAIAP3, BANF2, BANP, BARHL1,
BARHL2, BATF3, BAX, BAZ1A, BAZ2B, BBC3, BBS4, BBS5, BBS9, BBX, BCAN, BCAP29, BCAP31, BCAR1, BCAR3, BCAS1, BCAS3, BCAS4, BCKDK, BCL11A, BCL2, BCL2A1, BCL2L1, BCL2L10, BCL2L13,
BCL6, BCL7A, BCL9L, BCOR, BCR, BDH1, BEND3, BEND7, BEST1, BFAR, BFSP2, BHLHE23, BHLHE40, BHLHE41, BICC1, BICD2, BID, BIK, BIN3, BIRC6, BIRC7, BLK, BLM, BLOC1S1, BLOC1S3,
BLVRA, BLVRB, BMF, BMI1, BMP6, BMP7, BMPR1B, BMS1, BNC2, BNIP2, BNIP3, BNIP3L, BOD1, BOK, BPHL, BPTF, BRCA1, BRD1, BRD2, BRD4, BRD9, BRF1, BRI3, BRSK2, BRWD1,
BSG, BTBD10, BTBD6, BTBD8, BTD, BTF3, BTF3L4, BTG4, BTN3A2, BUB3, BZW2, C1GALT1, C1QTNF1, C1QTNF2, C1QTNF3, C1QTNF6, C1QTNF7, C1QTNF8, C2CD3, C2CD4C, C2CD4D, C5AR1, C6, CA12, CA14,
CA4, CA8, CABIN1, CABLES1, CABP7, CACHD1, CACNA1D, CACNA1H, CACNA2D4, CACNG4, CACYBP, CAD, CADM2, CADPS, CADPS2, CALD1, CALM1, CALML6, CALR, CALU, CAMK1, CAMK1G, CAMK2D, CAMK4, CAMKK1,
CAMLG, CAMTA1, CANX, CAP2, CAPG, CAPN12, CAPN2, CAPN3, CAPN7, CAPRIN1, CAPS, CAPSL, CAPZA2, CAPZB, CARD10, CARD14, CARM1, CASK, CASKIN2, CASP10, CASQ2, CAST, CAT, CATSPERG, CAV1,
CBFA2T2, CBFA2T3, CBFB, CBLB, CBLN1, CBR4, CBX2, CBX3, CBX4, CBX5, CBX6, CBX8, CBY3, CC2D1B, CC2D2A, CCAR1, CCDC12, CCDC125, CCDC126, CCDC13, CCDC136, CCDC146, CCDC24, CCDC33, CCDC43,
CCDC57, CCDC70, CCDC83, CCDC86, CCDC9, CCDC93, CCDC97, CCL16, CCL17, CCL25, CCNB1, CCNB1IP1, CCND1, CCNG1, CCNG2, CCNL1, CCNO, CCNT1, CCNYL1, CCR4, CCR6, CCS, CD101, CD109, CD164,
CD200, CD22, CD244, CD247, CD2BP2, CD300LB, CD320, CD44, CD47, CD58, CD59, CD6, CD63, CD68, CD7, CD70, CD74, CD81, CD83, CD8B, CD9, CD99L2, CDADC1, CDC14A, CDC16,
CDC25B, CDC42EP3, CDC5L, CDCA4, CDH1, CDH12, CDH15, CDH17, CDH22, CDH23, CDH3, CDH4, CDH5, CDHR2, CDHR3, CDK15, CDK17, CDK19, CDK20, CDK2AP2, CDK4, CDK5R1, CDK5RAP2, CDK6, CDK7,
CDKAL1, CDKN1A, CDKN1B, CDKN2AIP, CDKN2C, CDRT4, CDS2, CDV3, CDYL, CEACAM1, CEACAM3, CEBPB, CECR2, CELSR1, CELSR2, CELSR3, CEMP1, CENPA, CENPB, CENPH, CENPM, CENPP, CEP135, CEP250, CEP290,
CEP57, CEP63, CEP68, CEP72, CERK, CFAP144, CFDP1, CFL2, CFLAR, CFTR, CGGBP1, CGN, CHAC1, CHAF1A, CHCHD10, CHCHD3, CHCHD5, CHCHD6, CHD2, CHD4, CHD5, CHD6, CHD7, CHD9, CHEK2,
CHGA, CHGB, CHI3L2, CHIC1, CHID1, CHKA, CHKB, CHL1, CHM, CHMP1B, CHMP2B, CHMP4A, CHMP4B, CHMP6, CHN1, CHN2, CHPT1, CHRDL1, CHRM1, CHRNA1, CHRNA4, CHRNA7, CHRNB3, CHST1, CHST10,
CHST11, CHST3, CHSY1, CHSY3, CIB1, CIC, CIDEC, CIMAP1C, CINP, CISD2, CISH, CIT, CITED2, CITED4, CIZ1, CKS2, CLASP1, CLCC1, CLCN4, CLCN5, CLCN6, CLCN7, CLDN14, CLDN18, CLDN20,
CLDN22, CLEC16A, CLEC2D, CLEC3B, CLIC4, CLIC5, CLIP1, CLK1, CLK3, CLN3, CLN6, CLN8, CLNK, CLPB, CLPS, CLPTM1L, CLSTN1, CLSTN2, CLTA, CLTC, CLYBL, CMTM3, CMTM4, CMTM7, CNBD1,
CNDP1, CNDP2, CNGB3, CNIH3, CNKSR3, CNN3, CNNM2, CNNM4, CNOT1, CNOT10, CNOT4, CNOT8, CNPY1, CNPY2, CNTF, CNTLN, CNTN1, CNTN6, COBL, COG1, COL11A2, COL13A1, COL14A1, COL15A1, COL18A1,
COL19A1, COL20A1, COL22A1, COL23A1, COL25A1, COL4A2, COL6A6, COL9A1, COL9A3, COLEC11, COLEC12, COMMD1, COMMD10, COMMD3, COMMD4, COMMD5, COMMD8, COMMD9, COMT, COMTD1, COPS7A, COPS8, COQ10A, COQ7, CORO1C,
CORO2B, CORO7, COTL1, COX19, COX5A, COX7A2, COX7A2L, COXFA4, CP, CPB2, CPEB1, CPEB3, CPM, CPNE2, CPNE5, CPNE9, CPOX, CPPED1, CPSF4L, CPT1A, CPT1C, CPVL, CPXM1, CPZ, CRADD,
CRB2, CREB3L2, CREBL2, CREG2, CREM, CRHR2, CRKL, CROCC, CRP, CRTAC1, CRTC2, CRTC3, CRY1, CRYAA, CRYGA, CRYGC, CRYGN, CRYL1, CRYM, CS, CSDC2, CSE1L, CSGALNACT1, CSGALNACT2, CSK,
CSMD1, CSMD3, CSNK1A1, CSNK1D, CSNK1E, CSPG4, CSRP2, CST5, CSTB, CTBP1, CTBP2, CTDSPL, CTNNA1, CTNNAL1, CTNNBL1, CTNND1, CTNND2, CTSB, CTSC, CTSD, CTSF, CTSZ, CTTN, CTTNBP2, CUBN,
CUEDC1, CUEDC2, CUL4A, CUL4B, CUL5, CUTA, CUX1, CUX2, CXADR, CXCL13, CXCL17, CXCR6, CXXC5, CYB561, CYB5R2, CYB5R3, CYB5R5, CYC1, CYCS, CYFIP1, CYGB, CYP1A1, CYP20A1, CYP2U1, CYP4F22,
CYP4V2, CYTH1, CYTH3, CYTH4, D2HGDH, DAAM1, DAAM2, DAB1, DAB2, DAB2IP, DACH1, DACT1, DAG1, DAGLB, DAPK1, DAPL1, DAXX, DAZAP1, DBI, DBNL, DBP, DCAF11, DCAF12, DCAF13, DCAF5,
DCHS2, DCK, DCLK1, DCLK2, DCLRE1C, DCT, DCTD, DCTN4, DCTN5, DCUN1D1, DCUN1D4, DCXR, DDAH1, DDB2, DDC, DDIT3, DDIT4, DDR2, DDX10, DDX11, DDX19A, DDX20, DDX3X, DDX4, DDX42,
DDX51, DDX54, DDX55, DDX6, DEDD2, DEFB129, DENND1A, DENND2A, DENND2D, DENND4A, DENND4B, DENR, DEPDC1, DEPDC5, DERL3, DEXI, DFFA, DGAT2, DGAT2L6, DGCR6, DGKB, DGKG, DGKH, DHCR24, DHDDS,
DHDH, DHRS13, DHRS2, DHRS3, DHRS4, DHRS4L2, DHX29, DHX32, DHX33, DHX35, DHX37, DHX38, DHX40, DHX57, DHX58, DHX9, DIDO1, DIP2B, DIP2C, DIRAS1, DISC1, DKC1, DKK3, DLC1, DLG1,
DLG2, DLGAP1, DLGAP4, DLL3, DLX2, DMD, DMKN, DMXL2, DNAH14, DNAH17, DNAH3, DNAI2, DNAJA4, DNAJB1, DNAJB12, DNAJB14, DNAJB6, DNAJC13, DNAJC15, DNAJC16, DNAJC27, DNAJC8, DNAL1, DNAL4, DNASE1,
DNER, DNHD1, DNLZ, DNM2, DNM3, DNMBP, DNMT3A, DOC2A, DOCK10, DOCK2, DOCK3, DOCK4, DOCK9, DOHH, DOK3, DOK6, DOK7, DPEP1, DPF3, DPH1, DPH3, DPH5, DPM1, DPP7, DPP9,
DPY19L4, DPYD, DPYSL2, DPYSL4, DPYSL5, DR1, DRC10, DRC4, DRC9, DRD3, DST, DSTN, DSTYK, DTNB, DTNBP1, DTX1, DTYMK, DUS3L, DUSP1, DUSP12, DUSP15, DUSP16, DUSP22, DUSP28, DUSP3,
DUSP4, DUSP6, DUSP7, DUSP8, DUSP9, DVL2, DVL3, DYM, DYNC1H1, DYNC1I1, DYNC1LI2, DYNC2LI1, DYNLL1, DYNLRB1, DYRK1A, DYSF, E2F1, E2F3, E2F5, E2F6, E2F8, EAPP, EBF1, EBF3, ECE1,
ECE2, ECHDC1, ECHDC3, ECHS1, ECSIT, ECT2L, EDA, EDC3, EDN2, EDNRB, EEA1, EEF2, EEF2K, EEFSEC, EEIG1, EEIG2, EEPD1, EFCAB6, EFEMP1, EFEMP2, EFHD1, EFHD2, EFNA3, EFNA5, EGFL8,
EGFR, EGLN2, EHD1, EHD4, EHHADH, EHMT2, EI24, EID3, EIF1, EIF2AK3, EIF2B2, EIF2B3, EIF2B5, EIF2S2, EIF3A, EIF3B, EIF3G, EIF3K, EIF4A2, EIF4A3, EIF4B, EIF4E2, EIF4EBP1, EIF4EBP3, EIF4G1,
EIF4H, EIF5A2, EIF5B, EIF6, ELAC1, ELAVL3, ELAVL4, ELF3, ELFN1, ELFN2, ELK3, ELK4, ELL, ELMO2, ELMOD3, ELOVL1, ELOVL4, ELOVL6, EML6, EMP1, EN1, EN2, ENAH, ENDOD1, ENDOU,
ENO1, ENO2, ENOPH1, ENOX1, ENTPD6, EP400, EPAS1, EPB41, EPB41L1, EPB41L2, EPB41L3, EPB41L5, EPC1, EPHA3, EPHA5, EPHA6, EPHB3, EPHX4, EPM2A, EPN2, EPOR, EPS15, EPS15L1, EPS8L1, EPS8L2,
EPS8L3, ERBB3, ERC1, ERC2, ERCC1, ERCC4, ERCC6, ERF, ERG, ERH, ERICH1, ERLIN1, ERLIN2, ERP27, ERP29, ERRFI1, ESCO1, ESCO2, ESD, ESF1, ESRP2, ESRRA, ETFA, ETNK2, ETS1,
ETV1, ETV3, ETV3L, ETV4, ETV5, ETV6, EVC, EVI5, EVI5L, EVPL, EWSR1, EXD3, EXOC2, EXOC4, EXOSC10, EXPH5, EXT1, EXTL1, EYA1, EYA2, EYA3, EYA4, EYS, F2, F5,
FAABTP, FABP3, FABP6, FADD, FADS1, FADS2, FADS3, FAF1, FAH, FAHD1, FAHD2A, FAIM2, FAM117B, FAM120B, FAM124A, FAM124B, FAM131A, FAM131C, FAM13A, FAM149A, FAM149B1, FAM161A, FAM162A, FAM163A, FAM167B,
FAM168A, FAM168B, FAM174B, FAM178B, FAM180B, FAM187B, FAM20C, FAM43A, FAM50A, FAM53B, FAM53C, FAM76A, FAM78B, FAM81A, FANCA, FANCC, FANCL, FANK1, FARP1, FARP2, FARS2, FARSB, FASN, FASTKD2, FASTKD4,
FAT1, FAT2, FAT3, FBF1, FBLN2, FBLN7, FBN2, FBRS, FBRSL1, FBXL13, FBXL14, FBXL17, FBXL2, FBXL5, FBXL7, FBXO10, FBXO11, FBXO16, FBXO17, FBXO21, FBXO25, FBXO32, FBXO44, FBXO7, FBXW5,
FBXW8, FCGR2A, FCHSD2, FCRL6, FCRLB, FDX1, FECH, FEM1B, FEN1, FER1L6, FERMT3, FETUB, FEZ1, FGD1, FGD4, FGD5, FGD6, FGF1, FGF12, FGF13, FGF14, FGFBP3, FGFR4, FGFRL1, FGGY,
FGR, FHAD1, FHL2, FIBCD1, FIG4, FIGNL1, FIS1, FITM2, FJX1, FKBP1A, FKBP5, FKBP9, FLCN, FLNB, FLOT2, FLYWCH1, FMN1, FMN2, FMNL2, FMOD, FMR1, FN3K, FNBP1, FNBP1L, FNBP4,
FNDC3A, FNDC3B, FNIP1, FNIP2, FNTB, FOS, FOSB, FOSL2, FOXD1, FOXK1, FOXK2, FOXL2, FOXN3, FOXO3, FOXP2, FOXRED2, FRAT2, FREM2, FRG1, FRMD3, FRMD4A, FRMD4B, FRMD5, FRMD6, FRMPD4,
FRRS1, FRS2, FRY, FRYL, FSCB, FSCN1, FSTL1, FSTL3, FSTL4, FTH1, FTL, FTMT, FTO, FUBP1, FUNDC2, FUS, FUZ, FXYD3, FYN, FZD4, FZD6, FZD7, G3BP1, G6PC3, GAA,
GAB1, GAB2, GAB4, GABARAP, GABARAPL2, GABBR2, GABRG3, GABRR2, GADD45B, GADL1, GAL, GALE, GALK1, GALK2, GALM, GALNT10, GALNT11, GALNT9, GAN, GANAB, GAPDH, GAR1, GARNL3, GART, GAS2,
GAS2L3, GAS6, GAS7, GAST, GATA2, GATA6, GATAD1, GATAD2A, GBE1, GBF1, GBP2, GCLC, GCM1, GCNT2, GCNT4, GDA, GDF15, GDNF, GDPD5, GEMIN7, GEMIN8, GFM1, GFOD2, GFPT1, GFRA3,
GGA1, GGA2, GGCT, GGT6, GHR, GHRH, GIGYF1, GIGYF2, GINS1, GIPC1, GIT2, GJA3, GJB1, GJB2, GJC1, GJC3, GK, GKN1, GLB1, GLI1, GLI2, GLIS1, GLS, GLT8D1, GLTP,
GLUD1, GLUL, GLYR1, GM2A, GMDS, GMEB2, GMFB, GMNN, GMPR, GMPS, GNA11, GNA12, GNA13, GNA14, GNAI1, GNAI3, GNAL, GNAO1, GNAS, GNAZ, GNB1, GNB1L, GNB2, GNB4, GNG12,
GNG2, GNG4, GNG5, GNG7, GNLY, GNPDA1, GNPTAB, GNPTG, GNS, GOLGA1, GOLGA3, GOLGA4, GOLGA5, GOLGA6A, GOLGA7B, GOLIM4, GOLPH3, GP6, GPBP1, GPCPD1, GPD1L, GPHN, GPIHBP1, GPM6A, GPM6B,
GPNMB, GPR107, GPR137B, GPR143, GPR146, GPR15, GPR157, GPR158, GPR161, GPR176, GPR179, GPR3, GPR31, GPR4, GPR68, GPR84, GPR88, GPRC5A, GPRC5B, GPRC5D, GPRIN1, GPRIN3, GPSM2, GPSM3, GPX1,
GPX4, GPX6, GRAMD4, GRAP2, GRB10, GREB1, GREB1L, GREM1, GRHL2, GRHL3, GRIA4, GRIK2, GRIK3, GRIN2A, GRIN2C, GRINA, GRK4, GRK5, GRK7, GRM1, GRM5, GRM8, GRN, GRPEL2, GSDMA,
GSG1, GSG1L, GSK3B, GSN, GSPT1, GSR, GSS, GSTA3, GSTM4, GSTT2B, GSX1, GTF2A1, GTF2B, GTF2F2, GTF2H1, GTF3A, GTF3C1, GTF3C2, GTF3C4, GTPBP2, GUF1, GXYLT1, GXYLT2, GYG1, GYG2,
GYPC, GZF1, GZMH, H6PD, HABP2, HABP4, HACL2, HADH, HAGHL, HAO2, HAS2, HAUS5, HAUS6, HAUS8, HBEGF, HBP1, HBS1L, HCFC1R1, HCK, HCN2, HDAC11, HDAC2, HDAC4, HDAC5, HDAC8,
HDGF, HECW1, HEG1, HELQ, HELT, HELZ, HEMK2, HERC1, HERC2, HERC5, HERPUD1, HES1, HEXB, HEXIM1, HEY1, HEY2, HEYL, HHAT, HIBADH, HIBCH, HIF1A, HINFP, HIP1, HIP1R, HIPK2,
HIRA, HIRIP3, HIVEP1, HIVEP2, HIVEP3, HK1, HK2, HKDC1, HLA-A, HLA-G, HLCS, HLF, HM13, HMBOX1, HMCN1, HMG20B, HMGA1, HMGA2, HMGCL, HMGCS1, HMGN2, HMGN3, HMGN4, HMOX1, HMOX2,
HNF4A, HNMT, HNRNPAB, HNRNPD, HNRNPF, HNRNPH3, HNRNPL, HNRNPU, HNRNPUL1, HOOK2, HORMAD2, HOXA13, HOXA3, HOXA5, HOXB7, HOXC13, HP1BP3, HPCAL1, HPD, HPDL, HPGD, HPS1, HPS3, HPS4, HPSE2,
HPX, HR, HRH3, HRH4, HS1BP3, HS3ST2, HS3ST4, HSBP1L1, HSD11B1L, HSD17B14, HSDL1, HSF2, HSF2BP, HSF4, HSP90AA1, HSPA12A, HSPA4, HSPA9, HSPB1, HSPB2, HSPBAP1, HSPD1, HSPG2, HTR2A, HTRA1,
HTRA3, HTT, HUS1, HYDIN, HYOU1, ICA1, ICA1L, ICAM1, ID1, ID2, ID3, IDH1, IDH3B, IER2, IER3, IER5, IER5L, IFI16, IFI27, IFI27L2, IFI35, IFI44, IFI44L, IFI6, IFIT3,
IFNAR1, IFNGR2, IFNK, IFRD1, IFT38, IFT70A, IFT81, IFT88, IGDCC3, IGF1R, IGF2BP2, IGF2BP3, IGF2R, IGFBP7, IGSF11, IGSF3, IGSF6, IGSF8, IKBKB, IL10, IL12RB2, IL16, IL17D, IL17REL, IL19,
IL1RAP, IL22RA2, IL23R, IL24, IL27RA, IL4I1, IL6R, IL7R, ILF3, ILKAP, IMMP2L, IMP3, IMPDH2, INCENP, ING5, INHBC, INO80, INO80D, INPP4B, INPP5B, INSC, INSIG1, INTS1, INTS3, INTS9,
IPO11, IPO13, IPO8, IQCE, IQCK, IQGAP3, IQSEC1, IRF2BP2, IRF4, IRF9, IRS1, IRS2, IRX1, IRX4, IRX6, ISCA1, ISG20, ISG20L2, ISLR2, ISM1, ISOC2, ISY1, ITFG2, ITGA6, ITGA9,
ITGAM, ITGB2, ITGB3, ITGB5, ITGB6, ITGB8, ITPA, ITPK1, ITPKB, ITPR1, ITPR2, ITPR3, ITSN1, ITSN2, IVNS1ABP, JAG1, JAG2, JAK1, JAK2, JAKMIP1, JARID2, JAZF1, JDP2, JMJD7-PLA2G4B, JMY,
JOSD1, JPH3, JUN, JUNB, JUND, KANK1, KANK2, KANK4, KAT2B, KAT5, KATNB1, KBTBD2, KCMF1, KCNA2, KCNAB1, KCNAB2, KCNB1, KCND3, KCNE4, KCNG3, KCNH1, KCNH3, KCNIP3, KCNJ10, KCNJ16,
KCNJ4, KCNN1, KCNN2, KCNN3, KCNQ1, KCNQ2, KCNQ5, KCNS3, KCNU1, KCNV2, KCTD14, KCTD17, KCTD5, KDM2B, KDM3B, KDM4B, KDM4C, KDM5B, KDM6A, KDM6B, KHDRBS1, KHDRBS3, KHK, KHSRP, KIAA0040,
KIAA0232, KIAA1549, KIAA1671, KIAA1755, KIAA2013, KIF13A, KIF13B, KIF16B, KIF17, KIF1A, KIF3B, KIF3C, KIF6, KIFC1, KIFC3, KIN, KIRREL3, KIT, KLC1, KLF10, KLF11, KLF12, KLF14, KLF15, KLF16,
KLF3, KLF4, KLF5, KLF7, KLF9, KLHDC2, KLHDC4, KLHL12, KLHL15, KLHL21, KLHL22, KLHL24, KLHL29, KLHL31, KLHL32, KLHL38, KLHL5, KLHL6, KLHL7, KLK4, KLRG2, KNCN, KPNA1, KPNA2, KPNA3,
KPNA4, KRABD3, KREMEN1, KREMEN2, KRT19, KRT23, KRT77, KRT85, KRTAP19-1, KTI12, L3MBTL2, LACTB2, LAG3, LAGE3, LAMA1, LAMA2, LAMA3, LAMA5, LAMC1, LAMC3, LAMP1, LAMP2, LAMP3, LANCL2, LAPTM4A,
LAPTM5, LARP1, LARP4, LARS2, LASP1, LATS2, LBR, LBX2, LCE2A, LCMT1, LCN10, LCORL, LCP2, LDB1, LDB3, LDHA, LDHAL6A, LDHAL6B, LDHD, LDLRAD1, LDLRAD3, LDLRAP1, LEAP2, LEF1, LEKR1,
LELP1, LEMD2, LEMD3, LEP, LFNG, LGALS3, LGALS3BP, LGI1, LGI3, LGR4, LHB, LHFPL2, LHFPL3, LHPP, LHX2, LIG1, LIG3, LIMA1, LIMCH1, LIMD1, LIMD2, LIMK2, LIMS1, LIN52, LIN54,
LINGO1, LINGO2, LINS1, LIPC, LIPG, LIPT1, LITAF, LMBR1, LMBR1L, LMCD1, LMF1, LMF2, LMLN, LMNA, LMO1, LMOD3, LMTK2, LMTK3, LMX1B, LNX2, LOC728743, LONP1, LONP2, LONRF2, LOX,
LOXL1, LOXL4, LPAR1, LPCAT2, LPGAT1, LPIN1, LPIN2, LPIN3, LPL, LPP, LRBA, LRCH1, LRCH3, LRFN4, LRGUK, LRIG1, LRIG2, LRIG3, LRP11, LRP2, LRP4, LRP5, LRP8, LRPAP1, LRPPRC,
LRRC1, LRRC14B, LRRC36, LRRC37A3, LRRC37B, LRRC39, LRRC47, LRRC52, LRRC58, LRRC8A, LRRC8B, LRRC8D, LRRFIP1, LRRFIP2, LRRK1, LSAMP, LSG1, LSM10, LSM14A, LSM14B, LSM2, LSM5, LSS, LTBP2, LTBP3,
LTBP4, LTBR, LUC7L3, LYPD3, LYPD6B, LYRM2, LYRM7, LYSMD3, LYSMD4, LYST, LZIC, LZTFL1, LZTR1, LZTS1, LZTS2, M6PR, MACC1, MACF1, MACROD1, MACROD2, MAD1L1, MAD2L1BP, MADCAM1, MADD, MAEA,
MAFB, MAFF, MAFK, MAGI2, MAGI3, MAL, MALL, MAML2, MAML3, MAMLD1, MAN1A2, MAN1C1, MAN2A2, MAP1LC3B, MAP1S, MAP2, MAP2K2, MAP2K3, MAP2K5, MAP3K11, MAP3K12, MAP3K14, MAP3K9, MAP4K4, MAP6D1,
MAPK1, MAPK12, MAPK13, MAPK3, MAPK4, MAPK6, MAPK8IP3, MAPKAP1, MAPKAPK3, MAPKAPK5, MAPKBP1, MAPRE2, MAPT, MARCKSL1, MARK3, MARK4, MARVELD2, MASP1, MAST1, MAST2, MAST4, MASTL, MATN1, MATN4, MATR3,
MAX, MAZ, MBD1, MBD3, MBD6, MBLAC1, MBLAC2, MBNL1, MBNL2, MBOAT1, MBP, MBTPS2, MC1R, MC3R, MCAM, MCC, MCCC1, MCCC2, MCF2L, MCF2L2, MCFD2, MCHR1, MCM2, MCOLN1, MCOLN2,
MDGA1, MDGA2, MDM4, MDN1, ME3, MECOM, MECP2, MED10, MED11, MED13, MED13L, MED15, MED25, MED26, MED27, MED28, MED9, MEF2C, MEF2D, MEGF10, MEGF11, MEGF6, MEI1, MEIS1, MEIS2,
MEMO1, MEOX1, MERTK, MET, METRNL, MEX3D, MFAP3L, MFF, MFGE8, MFHAS1, MFSD1, MFSD11, MFSD2A, MGA, MGAT1, MGAT2, MGAT5, MGAT5B, MGLL, MGRN1, MIB2, MICAL1, MICAL2, MICAL3, MICALL1,
MID1, MID1IP1, MIDN, MIF, MIIP, MIOX, MIPEP, MITF, MKNK2, MKRN3, MKS1, MLANA, MLLT1, MLLT10, MLLT3, MLPH, MLST8, MLX, MMAA, MMACHC, MME, MMP14, MMP15, MMP17, MMP2,
MMP20, MMP21, MMS19, MN1, MNT, MNX1, MOB2, MOCS1, MOCS2, MOG, MOGAT1, MOGS, MORC3, MORF4L2, MORN3, MOXD1, MPG, MPHOSPH6, MPP4, MPPED1, MPPED2, MPST, MPV17, MPZ, MPZL1
